Compound: oxymetazoline
Species: Homo sapiens
Database: DSigDB
Evidence: PubChem bioassay activity

Targets (6):
- CYP2D6 (cytochrome P450 family 2 subfamily D member 6 (gene/pseudogene)): Potency 0.0398 uM; Potency 3.9811 uM; Potency 12.5893 uM
- CYP3A4 (cytochrome P450 family 3 subfamily A member 4): Potency 15.8489 uM
- HTR1B (5-hydroxytryptamine receptor 1B)
- HTR1D (5-hydroxytryptamine receptor 1D)
- HTR2C (5-hydroxytryptamine receptor 2C)
- TDP1 (tyrosyl-DNA phosphodiesterase 1): Potency 10.5931 uM
